GO term: nicotinate transport
Species: Xenopus laevis
Database: Gene Ontology annotations
Description: The directed movement of a nicotinateacetate into, out of or within a cell, or between cells, by means of some agent such as a transporter or pore.
Identifier: GO:2001142
Parent terms: is a monocarboxylic acid transport; is a nitrogen compound transport
Aspect: biological process
Evidence codes: ISS sequence or structural similarity

Genes annotated directly (1):
- slc5a8.L (solute carrier family 5 member 8, gene 1 L homeolog): acts upstream of or within, ISS
